GRK5
Homo sapiens, Harmonizome dataset KEA Substrates of Kinases

G protein-coupled receptor kinase 5. This gene encodes a member of the guanine nucleotide-binding protein (G protein)-coupled receptor kinase subfamily of the Ser/Thr protein kinase family. The protein phosphorylates the activated forms of G protein-coupled receptors thus initiating their deactivation. It has also been shown to play a role in regulating the motility of polymorphonuclear leukocytes (PMNs). [provided by RefSeq, Jul 2008] (NCBI Entrez Gene Database, 2869)

Link: http://www.ncbi.nlm.nih.gov/gene/2869
Set type: kinase
Association: substrate-kinase associations from low-throughput or high-throughput phosphoproteomics data
Measurement: association by data aggregation

Genes (7):
SNCG, BDKRB2, SNCA, GRK5, ADRB2, SNCB, TP53
